# GO0031297 replication fork processing

Organism: Homo sapiens
Source: miEAA, miRWalk GO mature

microRNAs (13):
hsa-let-7b-5p, hsa-miR-1-3p, hsa-miR-101-3p, hsa-miR-128-3p, hsa-miR-155-5p, hsa-miR-182-5p, hsa-miR-192-5p, hsa-miR-193b-3p, hsa-miR-215-5p, hsa-miR-27a-3p, hsa-miR-320a-3p, hsa-miR-615-3p, hsa-miR-92a-3p
